Organism: Homo sapiens
Source: Harmonizome dataset GO Molecular Function Annotations
Set type: molecular function
Association: gene-molecular function associations from curated gene annotations
Measurement: association by literature curation

Genes (17):
ATAD2B, BAZ1B, BAZ2A, BRD2, BRD3, BRD4, BRD7, BRD9, BRDT, CARM1, KMT2A, PHIP, PSME4, SMARCA4, TAF1, TAF1L, TRIM24

Gene set: lysine-acetylated histone binding
Interacting selectively and non-covalently with a histone in which a lysine residue has been modified by acetylation. (Gene Ontology, GO_0070577)
Link: http://amigo.geneontology.org/amigo/term/GO:0070577
